Organism: Homo sapiens
Source: Harmonizome dataset GeneRIF Biological Term Annotations
Set type: biological term
Association: gene-biological term associations from literature-supported statements describing functions of genes
Measurement: association by literature curation

Genes (123):
- CNOT2 (CCR4-NOT transcription complex subunit 2)
- RIGI (RNA sensor RIG-I)
- MMP14 (matrix metallopeptidase 14)
- GPN1 (GPN-loop GTPase 1)
- PDILT (protein disulfide isomerase like, testis expressed)
- C1QB (complement C1q B chain)
- CCS (copper chaperone for superoxide dismutase)
- CNR1 (cannabinoid receptor 1)
- WTIP (WT1 interacting protein)
- WAS (WASP actin nucleation promoting factor)
- GNAO1 (G protein subunit alpha o1)
- IL17A (interleukin 17A)
- PARP1 (poly(ADP-ribose) polymerase 1)
- CAV1 (caveolin 1)
- HIRA (histone cell cycle regulator)
- HSPA4 (heat shock protein family A (Hsp70) member 4)
- RAB27B (RAB27B, member RAS oncogene family)
- FXN (frataxin)
- NOD2 (nucleotide binding oligomerization domain containing 2)
- ATP2C2 (ATPase secretory pathway Ca2+ transporting 2)
- FCGR3B (Fc gamma receptor IIIb)
- CYGB (cytoglobin)
- DMP1 (dentin matrix acidic phosphoprotein 1)
- LPIN1 (lipin 1)
- PLD6 (phospholipase D family member 6)
- CCR6 (C-C motif chemokine receptor 6)
- KCNIP2 (potassium voltage-gated channel interacting protein 2)
- GPN3 (GPN-loop GTPase 3)
- PCBP1 (poly(rC) binding protein 1)
- IL33 (interleukin 33)
- ERCC6L (ERCC excision repair 6 like DNA helicase)
- KCNIP4 (potassium voltage-gated channel interacting protein 4)
- AIPL1 (AIP like 1 HSP90 co-chaperone)
- GRM6 (glutamate metabotropic receptor 6)
- HSCB (HscB mitochondrial iron-sulfur cluster cochaperone)
- CTLA4 (cytotoxic T-lymphocyte associated protein 4)
- ANXA6 (annexin A6)
- XIRP1 (xin actin binding repeat containing 1)
- POLI (DNA polymerase iota)
- C1QC (complement C1q C chain)
- SPP1 (secreted phosphoprotein 1)
- ADCYAP1 (adenylate cyclase activating polypeptide 1)
- ATP1B2 (ATPase Na+/K+ transporting subunit beta 2)
- CLDN1 (claudin 1)
- TERC (telomerase RNA component)
- LCK (LCK proto-oncogene, Src family tyrosine kinase)
- RAB11A (RAB11A, member RAS oncogene family)
- COL18A1 (collagen type XVIII alpha 1 chain)
- LPCAT2 (lysophosphatidylcholine acyltransferase 2)
- ACKR2 (atypical chemokine receptor 2)
- EIF4G1 (eukaryotic translation initiation factor 4 gamma 1)
- PPIB (peptidylprolyl isomerase B)
- ACTR2 (actin related protein 2)
- FGF23 (fibroblast growth factor 23)
- TNF (tumor necrosis factor)
- TERT (telomerase reverse transcriptase)
- COL4A5 (collagen type IV alpha 5 chain)
- GZMM (granzyme M)
- TLR9 (toll like receptor 9)
- SLCO3A1 (solute carrier organic anion transporter family member 3A1)
- CDH1 (cadherin 1)
- POLL (DNA polymerase lambda)
- FGD2 (FYVE, RhoGEF and PH domain containing 2)
- MEPE (matrix extracellular phosphoglycoprotein)
- EPB41L5 (erythrocyte membrane protein band 4.1 like 5)
- HSP90AA1 (heat shock protein 90 alpha family class A member 1)
- COL15A1 (collagen type XV alpha 1 chain)
- PGAM5 (PGAM family member 5, mitochondrial serine/threonine protein phosphatase)
- TPP2 (tripeptidyl peptidase 2)
- HLA-C (major histocompatibility complex, class I, C)
- CERT1 (ceramide transporter 1)
- NUDT16 (nudix hydrolase 16)
- SELL (selectin L)
- MRC1 (mannose receptor C-type 1)
- TLR3 (toll like receptor 3)
- LPCAT1 (lysophosphatidylcholine acyltransferase 1)
- TCF7L2 (transcription factor 7 like 2)
- ANO1 (anoctamin 1)
- ACTR3 (actin related protein 3)
- CCNE1 (cyclin E1)
- STIM1 (stromal interaction molecule 1)
- MAP3K5 (mitogen-activated protein kinase kinase kinase 5)
- IDI2 (isopentenyl-diphosphate delta isomerase 2)
- MAPK7 (mitogen-activated protein kinase 7)
- KCNIP3 (potassium voltage-gated channel interacting protein 3)
- TRPC3 (transient receptor potential cation channel subfamily C member 3)
- SPATA4 (spermatogenesis associated 4)
- ATG16L1 (autophagy related 16 like 1)
- CCL21 (C-C motif chemokine ligand 21)
- ARF1 (ARF GTPase 1)
- POLQ (DNA polymerase theta)
- IL27 (interleukin 27)
- NPC2 (NPC intracellular cholesterol transporter 2)
- MYO6 (myosin VI)
- A2M (alpha-2-macroglobulin)
- HSPB1 (heat shock protein family B (small) member 1)
- CXCR6 (C-X-C motif chemokine receptor 6)
- C1QA (complement C1q A chain)
- KCNIP1 (potassium voltage-gated channel interacting protein 1)
- PROM1 (prominin 1)
- RAB27A (RAB27A, member RAS oncogene family)
- LAMC1 (laminin subunit gamma 1)
- DYSF (dysferlin)
- COL4A6 (collagen type IV alpha 6 chain)
- TMEM212 (transmembrane protein 212)
- MTOR (mechanistic target of rapamycin kinase)
- BLM (BLM RecQ like helicase)
- SEC16B (SEC16 homolog B, endoplasmic reticulum export factor)
- KRT71 (keratin 71)
- COL16A1 (collagen type XVI alpha 1 chain)
- ERAP1 (endoplasmic reticulum aminopeptidase 1)
- CNR2 (cannabinoid receptor 2)
- DHRS4 (dehydrogenase/reductase 4)
- MAP1LC3A (microtubule associated protein 1 light chain 3 alpha)
- DISC1 (DISC1 scaffold protein)
- UBTF (upstream binding transcription factor)
- CYBB (cytochrome b-245 beta chain)
- DHRS2 (dehydrogenase/reductase 2)
- POLDIP2 (DNA polymerase delta interacting protein 2)
- GPLD1 (glycosylphosphatidylinositol specific phospholipase D1)
- PALS1 (protein associated with LIN7 1, MAGUK p55 family member)
- TTR (transthyretin)
- GNAI1 (G protein subunit alpha i1)

Gene set: specialized
